Organism: Homo sapiens
Source: Enrichr library Transcription Factor PPIs
Set type: proteins that physically interact with the named protein or belong to its complex

Genes (46):
TBL1XR1, NCOA6, RAB9A, RUVBL1, MAPK3, RELA, KDM1A, EP300, RUVBL2, PIR, HDAC6, STAT1, GTF2B, CREBBP, RELB, GSK3B, CTNNB1, FOS, RCOR1, COPS5, KAT5, TBP, FYN, CTBP1, BCL10,
RXRA, HSPA4, UBC, NFKB2, GSK3A, PSMB1, ESR1, NCOA1, HDAC3, BAG2, FBXW8, N4BP2, CYLD, JUN, STAT3, BARD1, CTBP2, GTF2A1, NFKB1, REL, SHC1

Set: BCL3
